Organism: Homo sapiens
Source: ChEA3, GTEx co-expression library
Content: the 300 genes whose expression follows the factor's most closely across GTEx samples

Co-expressed genes (300):
DHX8, CTDP1, BRPF1, ZNF410, ZSCAN25, KDM5A, CNOT10, BUD13, GLE1, COP1, R3HCC1L, SRPK1, GMEB1, FBXL20, NRBP1, AFG2B, ZNF574, N4BP1, TMEM154, CHIC2, ZNF526, B3GALT4, TTI2, DTX2, TOP3A,
ZNF416, GCC1, EIF1AD, ZNF212, BLOC1S3, PIAS1, KLHL18, DUS2, ZNF766, CDK12, SNIP1, ZNF687, SP1, WAPL, UBN1, TMEM126B, MICAL2, MAML3, ESS2, NAIF1, TUT7, ACTR5, ZNF800, ZDHHC3, DUSP11,
ATP11B, PLP2, ZW10, FKBPL, RNF111, BAZ1A, SCYL3, ABT1, MTF1, TRAPPC8, ATRIP, CSNK1G1, ZDHHC5, ATXN7L1, ARID2, DCAF15, EYA3, UTP18, SF3A1, CSTF1, TP53RK, POLR3C, GAPVD1, SNW1, DR1,
BACH1, PNPLA1, GID8, RPP38, KAT5, WDR20, ZNF20, CCDC174, LINS1, CCDC97, TCF20, PPP4C, ZNF16, TOX4, RFWD3, DDX19B, PIGC, ZC3H10, RAB35, HBP1, YY1AP1, C6orf47, NOD2, DCAF10, RSBN1,
CWF19L1, USP7, TESK2, RAB3D, MPZL3, ZNF264, FANCE, CDCA4, CHD8, BRD1, ZNF143, IPPK, TFIP11, INTS5, SCAF4, MTX1, ZNF543, ZSCAN22, REEP4, KAT7, LIG3, BICD2, RNF168, TRIM39, UBOX5,
TLCD5, RAE1, RPS6KB2, VCF1, SUFU, GATAD2A, CLP1, MSL2, ATP7A, SMPD2, AXIN1, UBE2R2, VIPAS39, ARFGEF1, KDM2A, PUSL1, MYCBP, ZNF18, RNF19B, JARID2, AFTPH, TLK2, TBC1D22B, ATG7, SEC62,
CCNK, CDK7, MOSPD3, ANKRD13A, PRMT2IP, PLAGL2, FAM110A, PHLDB3, RNF169, GNAI3, SETDB1, GPATCH3, ZNF646, GOLIM4, ELL, ZNF746, RCOR1, TMEM102, DUSP18, UIMC1, ZC3H18, SPRED1, STXBP5, ZNF200, CRNKL1,
MARK2, TYSND1, TSPAN3, PRTFDC1, PALB2, CSNK2B, ZNF786, TAF12, WDR26, HARBI1, CCDC137, RAMAC, KATNA1, ELL3, ZNF628, OSER1, PPM1D, KANSL1, DYNC1LI1, ARIH1, SIRT7, ZNF134, NDEL1, TRIM13, ZNF57,
INTS8, ARF6, CSNK2A2, BRD4, MED26, STK40, BRMS1, VMA12, HROB, ZNF586, HAPSTR1, TBP, TNPO3, AATBC, SART1, GID4, DEDD, TLE3, MPP7, CYB5R4, LIPN, CEP76, ZNF707, ZNF282, CCDC126,
MOCS2, SERPINB8, ZNF664, TAF5, TMPPE, ZBTB35, ZBTB7B, INKA1, NKIRAS2, SPRTN, TBCCD1, AMBRA1, ATAD2B, UPF1, TET3, EP300, TBL3, AP5B1, ESCO1, ETV3, CRLF3, CDYL, MOCS3, ZNF324, CERS3,
KDM6A, USP32, SLAIN2, WDR53, TACC3, SF3B4, BRWD3, SUPT20H, KLC3, QRICH1, GPANK1, ZNF680, CNOT1, MTMR3, LTB4R, SRP14, SAP130, VTI1A, TRAFD1, MROH6, FBXO46, UBAC2, ISY1, ARPC2, VPS33A,
CD99P1, PREX2, ZNF408, ASCL2, PYCARD, DAXX, OTULIN, PHAF1, EFNA4, FBXO28, ZBTB24, EFL1, NRM, NFATC3, PMS2CL, SH3BP1, ASXL2, CYP2R1, USP42, S100A13, TBC1D10A, FBXO38, EXOSC3, MGME1, NSD1

Transcription factor: ZNF398 (zinc finger protein 398)
